# psammoma body

Organism: Homo sapiens
Source: Harmonizome dataset TISSUES Text-mining Tissue Protein Expression Evidence Scores
Set type: tissue
Association: protein-tissue associations from automated text-mining of biomedical literature
Measurement: association by text-mining

A psammoma body is a round collection of calcium, seen microscopically. The term is derived from the Greek word psammos meaning sand. Psammoma bodies are commonly seen in certain tumors. (BRENDA Tissue and Enzyme Source Ontology, BTO_0005008)

Genes (61):
TFE3, KRT7, TG, SST, ASMTL, TSPO, ENO2, KRT20, WT1, CALCA, PTGER4, SPP1, PGR, AMACR, GAST, OPTC, FBXO5, TP53, CDH16, PAX8, AURKAIP1, CD68, SYP, CALB2, PRKAR1A,
B3GAT1, ASPSCR1, PRCC, CTSK, PPY, SPARC, NKX2-1, ALK, CHGA, KRT5, ESR1, ERBB2, CD34, OSCAR, CA9, GCG, SMARCB1, BCL3, CLDN1, CLDN7, MLANA, BMP1, PDGFRA, NDUFS4, BGLAP,
TPO, CPN1, NF1, MN1, CD5, ANO1, CDH1, SH2D1A, PIP, FUT4, SLC2A1
